# UDP-glucose 4-epimerase activity

Organism: Gallus gallus
Source: Gene Ontology annotations
Aspect: molecular function
Evidence codes: IBA biological aspect of ancestor; IEA electronic annotation

Catalysis of the reaction: UDP-glucose = UDP-galactose.

Genes annotated directly (1):
- GALE (UDP-galactose-4-epimerase): enables, IEA; IBA

Identifier: GO:0003978
Parent terms: is a racemase and epimerase activity, acting on carbohydrates and derivatives
